amitriptyline
Homo sapiens, DSigDB

Evidence: approved drug, ChEMBL activity

Targets (5):
- CYP1A2 (cytochrome P450 family 1 subfamily A member 2)
- CYP2C9 (cytochrome P450 family 2 subfamily C member 9)
- CYP2D6 (cytochrome P450 family 2 subfamily D member 6 (gene/pseudogene)): Potency 7943.3 nM; AC50 7943.28 nM
- CYP3A4 (cytochrome P450 family 3 subfamily A member 4)
- DRD1 (dopamine receptor D1): Potency 1122.0 nM
